# GO0055102 lipase inhibitor activity

Organism: Homo sapiens
Source: miEAA, miRWalk GO mature

microRNAs (1):
- hsa-miR-335-5p
